Disease: Facial Hypertrichosis
Species: Homo sapiens
Database: DisGeNET, all sources
UMLS: C1851400
Class: Finding

Score 0.1 to 0.3 (8):
ATP6V1B2 TPP1 HFE KCNH1 UROD RAB3GAP1 ARID1B B3GLCT
